Organism: Candida albicans SC5314
Source: Gene Ontology annotations
Aspect: biological process
Evidence codes: IBA biological aspect of ancestor; IDA direct assay; IMP mutant phenotype

Genes annotated directly (4):
- DOA10: acts upstream of or within, IMP PMID:37645016 | involved in, IBA
- MSI3 (adenyl-nucleotide exchange factor): acts upstream of or within, IDA PMID:37173314
- HRD1: acts upstream of or within, IMP PMID:37645016
- UBC7: acts upstream of or within, IMP PMID:37645016 | involved in, IBA

Genes annotated directly: involved in, IBA (15):
- CAALFM_C403920WA (uncharacterized protein)
- KAR2 (Hsp70 family ATPase)
- ECS3
- CAALFM_C101890CA (uncharacterized protein)
- CAALFM_C102440CA (ubiquitin-specific protease)
- MNS1 (mannosyl-oligosaccharide 1,2-alpha-mannosidase)
- CAALFM_C406740CA (uncharacterized protein)
- CAALFM_C210850CA (uncharacterized protein)
- CAALFM_C304970CA (ubiquitin-ubiquitin ligase)
- CAALFM_C404090CA (calnexin)
- ECM29 (Ecm29p)
- CAALFM_C502390CA (uncharacterized protein)
- CAALFM_C305680WA (E2 ubiquitin-conjugating protein)
- RPT4 (proteasome regulatory particle base subunit)
- CAALFM_CR10810CA (uncharacterized protein)

Further genes annotated to more specific terms (2):
CAALFM_CR10020CA, CDC48

GO term: ERAD pathway
The protein catabolic pathway which targets endoplasmic reticulum (ER)-resident proteins for degradation by the cytoplasmic proteasome. It begins with recognition of the ER-resident protein, includes retrotranslocation (dislocation) of the protein from the ER to the cytosol, protein modifications necessary for correct substrate transfer (e.g. ubiquitination), transport of the protein to the proteasome, and ends with degradation of the protein by the cytoplasmic proteasome.
Identifier: GO:0036503
Synonyms: endoplasmic reticulum-associated degradation; protein degradation by ERAD
Parent terms: is a proteasomal protein catabolic process; is a response to endoplasmic reticulum stress; is a response to chemical
Child terms with annotated genes: retrograde protein transport, ER to cytosol (2); ubiquitin-dependent glycoprotein ERAD pathway (1)
